Gene set: Precursor Cell Lymphoblastic Leukemia-Lymphoma
Species: Homo sapiens
Database: Enrichr library PhenGenI Association 2021
Set type: genes mapped to variants associated with a trait
Resource: https://www.ncbi.nlm.nih.gov/gap/phegeni

Genes (100):
- RPL19P16 (ribosomal protein L19 pseudogene 16)
- METTL4 (methyltransferase 4, N6-adenosine)
- SLCO3A1 (solute carrier organic anion transporter family member 3A1)
- MYRIP (myosin VIIA and Rab interacting protein)
- CACNA1B (calcium voltage-gated channel subunit alpha1 B)
- FHIT (fragile histidine triad diadenosine triphosphatase)
- MIR548AG1 (microRNA 548ag-1)
- MMADHC (metabolism of cobalamin associated D)
- LOC102723724 (uncharacterized LOC102723724)
- RXFP1 (relaxin family peptide receptor 1)
- NRBF2P3 (nuclear receptor binding factor 2 pseudogene 3)
- CFHR1 (complement factor H related 1)
- CPA2 (carboxypeptidase A2)
- IKZF1 (IKAROS family zinc finger 1)
- ARID5B (AT-rich interaction domain 5B)
- LOC101928786 (uncharacterized LOC101928786)
- MIS12 (MIS12 kinetochore complex component)
- ZNF230 (zinc finger protein 230)
- LINC00470 (long independently transcribed non-coding RNA 470)
- PARD3 (par-3 family cell polarity regulator)
- GCSAML-AS1 (GCSAML antisense RNA 1)
- BET1 (Bet1 golgi vesicular membrane trafficking protein)
- ASS1P12 (argininosuccinate synthetase 1 pseudogene 12)
- OR5AL1 (olfactory receptor family 5 subfamily AL member 1 (gene/pseudogene))
- AIG1 (androgen induced 1)
- MAGI2 (membrane associated guanylate kinase, WW and PDZ domain containing 2)
- PPT2-EGFL8 (PPT2-EGFL8 readthrough (NMD candidate))
- KCNA3 (potassium voltage-gated channel subfamily A member 3)
- NDUFAF6 (NADH:ubiquinone oxidoreductase complex assembly factor 6)
- TIGAR (TP53 induced glycolysis regulatory phosphatase)
- SRIP1 (sorcin pseudogene 1)
- HTR1B (5-hydroxytryptamine receptor 1B)
- PDE4B (phosphodiesterase 4B)
- SPATS2L (spermatogenesis associated serine rich 2 like)
- TP53INP1 (tumor protein p53 inducible nuclear protein 1)
- FAT3 (FAT atypical cadherin 3)
- GCSAML (germinal center associated signaling and motility like)
- MAIP1 (matrix AAA peptidase interacting protein 1)
- ST6GALNAC3 (ST6 N-acetylgalactosaminide alpha-2,6-sialyltransferase 3)
- FIGNL1 (fidgetin like 1)
- IL15 (interleukin 15)
- CDC20 (cell division cycle 20)
- NFATC2 (nuclear factor of activated T cells 2)
- CSGALNACT1 (chondroitin sulfate N-acetylgalactosaminyltransferase 1)
- MAP1LC3B2 (microtubule associated protein 1 light chain 3 beta 2)
- TBXAS1 (thromboxane A synthase 1)
- CFHR4 (complement factor H related 4)
- GATA3 (GATA binding protein 3)
- TMEM215 (transmembrane protein 215)
- NPFFR1 (neuropeptide FF receptor 1)
- SBSPON (somatomedin B and thrombospondin type 1 domain containing)
- ESRRB (estrogen related receptor beta)
- RSPO2 (R-spondin 2)
- DGKB (diacylglycerol kinase beta)
- LMBRD2 (LMBR1 domain containing 2)
- HMGB1P40 (high mobility group box 1 pseudogene 40)
- ZNF701 (zinc finger protein 701)
- PRPF38AP1 (PRP38 domain containing A pseudogene 1)
- LOC101927661 (uncharacterized LOC101927661)
- ADAMTS18 (ADAM metallopeptidase with thrombospondin type 1 motif 18)
- MIR1202 (microRNA 1202)
- ELMO1 (engulfment and cell motility 1)
- PRMT3 (protein arginine methyltransferase 3)
- RYR2 (ryanodine receptor 2)
- OR5AL2P (olfactory receptor family 5 subfamily AL member 2 pseudogene)
- NEB (nebulin)
- PYGL (glycogen phosphorylase L)
- INPP4B (inositol polyphosphate-4-phosphatase type II B)
- PPT2 (palmitoyl-protein thioesterase 2)
- KCNMB2 (potassium calcium-activated channel subfamily M regulatory beta subunit 2)
- NCOA3 (nuclear receptor coactivator 3)
- ST8SIA6 (ST8 alpha-N-acetyl-neuraminide alpha-2,8-sialyltransferase 6)
- PDLIM5 (PDZ and LIM domain 5)
- HLA-DRB1 (major histocompatibility complex, class II, DR beta 1)
- AGPAT1 (1-acylglycerol-3-phosphate O-acyltransferase 1)
- LOC100507547 (uncharacterized LOC100507547)
- CCND2 (cyclin D2)
- NFU1P1 (NFU1 iron-sulfur cluster scaffold pseudogene 1)
- LINC01153 (long independently transcribed non-coding RNA 1153)
- RPL17P13 (ribosomal protein L17 pseudogene 13)
- COL1A2 (collagen type I alpha 2 chain)
- LOC101929231
- DDC (dopa decarboxylase)
- LOC100996325
- RIT2 (Ras like without CAAX 2)
- IMPG1 (interphotoreceptor matrix proteoglycan 1)
- MAML2 (mastermind like transcriptional coactivator 2)
- SORCS1 (sortilin related VPS10 domain containing receptor 1)
- ELOVL1 (ELOVL fatty acid elongase 1)
- NOX3 (NADPH oxidase 3)
- C14orf119 (chromosome 14 open reading frame 119)
- GATA3-AS1 (GATA3 antisense RNA 1)
- CEBPE (CCAAT enhancer binding protein epsilon)
- GPATCH2L (G-patch domain containing 2 like)
- INTS10 (integrator complex subunit 10)
- KCNE4 (potassium voltage-gated channel subfamily E regulatory subunit 4)
- TP63 (tumor protein p63)
- ERC2 (ELKS/RAB6-interacting/CAST family member 2)
- PTPRJ (protein tyrosine phosphatase receptor type J)
- FAM194C (family with sequence similarity 194 member C)
